# endometrial hyperplasia

Organism: Danio rerio
Source: Alliance of Genome Resources disease annotations
Evidence codes: IEA electronic annotation

An uterine benign neoplasm that is characterized by excessive proliferation of the cells of the endometrium.

Associated genes (10):
- birc5a (baculoviral IAP repeat containing 5a): marker via orthology, IEA based on BIRC5 (Hsa)
- birc5b (baculoviral IAP repeat containing 5b): marker via orthology, IEA based on BIRC5 (Hsa)
- ca9 (carbonic anhydrase 9): marker via orthology, IEA based on CA9 (Hsa)
- cdc25b (cell division cycle 25B): marker via orthology, IEA based on CDC25B (Hsa)
- jupa (junction plakoglobin a): marker via orthology, IEA based on JUP (Hsa)
- jupb (junction plakoglobin b): marker via orthology, IEA based on JUP (Hsa)
- kras (KRas proto-oncogene, GTPase): implicated via orthology, IEA based on KRAS (Hsa)
- ptk2aa (protein tyrosine kinase 2aa): marker via orthology, IEA based on PTK2 (Hsa)
- ptk2ab (protein tyrosine kinase 2ab): marker via orthology, IEA based on PTK2 (Hsa)
- skp2 (S-phase kinase-associated protein 2, E3 ubiquitin protein ligase): marker via orthology, IEA based on SKP2 (Hsa)

Identifier: DOID:0080365
Synonyms: endometrial hyperplasias
Parent terms: is a uterine benign neoplasm; is a endometrial disease
